Organism: Homo sapiens
Source: miEAA, miRBase Seed family mature

microRNAs (1):
hsa-miR-591

microRNA set: GACCAUG
